# GUCACCC

Organism: Gallus gallus
Source: miEAA, miRBase Seed family mature

microRNAs (1):
gga-miR-1722-5p
